PMC7617265-EMS137094-supplement-Supplementary_Tables.xlsx-ST18-gene_ST18
Homo sapiens, Harmonizome dataset Rummagene Transcription Factor Associations 2026

Study: PMC7617265
Set type: transcription factor
Association: gene-transcription factor associations from automated text-mining of biomedical literature
Measurement: association by text-mining

Genes (1323):
ABCC4, ABCF2, ABHD6, ABL2, ABR, ABTB2, ACAD9, ACADVL, ACCS, ACIN1, ACOT11, ACSF3, ACTRT2, ACVR1B, ACVRL1, ADAM12, ADAM18, ADAM23, ADAM29, ADAMTS12, ADAMTS14, ADAMTS17, ADAMTS2, ADARB1, ADARB2,
ADCY2, ADCY9, ADGRA1, ADGRB1, ADGRD1, ADGRG1, ADORA2B, ADRA1D, ADSS1, AFDN, AGAP1, AGBL4, AGO2, AHNAK2, AHRR, AK8, AKAP10, AKAP12, AKT1, ALG12, ALKAL2, ALKBH4, ALLC, ALOX12, ALOX5AP,
ALPG, AMN1, ANKIB1, ANKLE2, ANKMY2, ANKRD11, ANKRD30B, ANKRD31, ANKRD36B, ANKRD53, ANKRD62, ANO2, ANXA13, AP2A2, APBA2, ARGLU1, ARHGAP27, ARHGEF10, ARHGEF16, ARHGEF18, ARHGEF4, ARL14EP, ARL16, ARL17A, ARLN,
ARPC4-TTLL3, ARSB, ASAP2, ASGR1, ASH1L, ASPM, ASPSCR1, ASXL2, ATE1, ATG4B, ATP11A, ATP2A3, ATP6V0D1, ATP6V0E1, ATP6V1C2, ATP6V1H, ATP9A, ATP9B, AUTS2, AXIN2, B3GAT1, B4GALT1, BABAM2, BACH1, BAIAP2,
BAIAP2L1, BAIAP2L2, BANP, BARX1, BCAR1, BCL11A, BCS1L, BEND3, BICDL1, BKGD, BLM, BLVRA, BMAL1, BPHL, BRD3, BRD3OS, BRD9, BRF1, BRINP2, BRINP3, BRMS1, BRSK2, BTC, BTN3A2, BUB1,
C16orf95, C19orf47, C1orf105, C20orf203, CAAP1, CAB39, CACNA1C, CACNA1H, CACUL1, CADM1, CADPS2, CALML5, CAMK2B, CAPN15, CARD11, CARD9, CARS1, CASP3, CBFA2T3, CCDC125, CCDC15, CCDC154, CCDC32, CCDC57, CCDC66,
CCNC, CCNG1, CCT8, CD300E, CD52, CDC16, CDC45, CDCA4, CDH13, CDH15, CDH2, CDH22, CDH3, CDH4, CDK10, CDYL, CELA2B, CELSR1, CEP170B, CEP43, CEP85, CERS3, CFAP206, CFAP46, CFAP77,
CHCHD2, CHCHD4, CHCHD6, CHD5, CHD7, CHD9, CHFR, CHLSN, CHMP1A, CHRNA4, CIBAR2, CIITA, CLCA1, CLCN7, CLDN14, CLTCL1, CLUH, CMIP, CMPK1, CMTM3, CMTM4, CMYA5, CNIH3, CNN2, CNOT9,
CNTN4, COA1, COBL, COG2, COL18A1, COL26A1, COL5A3, COL6A1, COL6A5, COLEC11, COLEC12, COPS3, COPZ1, CORO7, COX19, CPLX1, CPM, CPNE2, CPNE7, CPQ, CRCP, CRELD2, CRISPLD2, CROCC, CRY2,
CRYZL1, CSMD1, CSTB, CTCF, CTDNEP1, CTDP1, CTNS, CTSD, CUX1, CWH43, CXCL12, CXXC5, CYB5A, CYB5R2, CYFIP1, CYP27A1, CYP2A7, CYP2B6, CYP2D6, CYP4F11, CYP4V2, CYRIA, CYTH1, CYTH3, DAGLB,
DAPK1, DAPK2, DCBLD1, DCDC2C, DDHD1, DDX10, DDX11, DECR2, DEFA3, DEFB128, DEFB134, DEFB135, DENND1C, DENND3, DEPDC7, DGCR8, DGKH, DGKI, DGKQ, DHCR24, DHRS4L2, DHX58, DIP2A, DIP2C, DLG1,
DLG2, DLG4, DLGAP2, DLGAP5, DLK1, DLL1, DLX3, DMBT1, DMRTA1, DMRTC2, DNAAF5, DNAH7, DNAJC13, DNMT3B, DOC2B, DOCK1, DOCK8, DPP6, DRC4, DRG2, DRGX, DTX2, DUS2, DUSP22, DYNC2I1,
E2F6, EBF3, EEF1D, EFCAB10, EGFR, EGLN3, EHD4, EHMT1, EIF2AK4, EIF2B5, EIF3B, EIPR1, ELAC2, ELF2, ELFN1, ELK3, ELP5, EMB, ENDOV, ENGASE, ENO1, ENOX1, ENTHD1, ENTPD4, ENTPD5,
EOMES, EP400, EPHA6, EPHX4, ERC1, ERCC6L2, ERG, ERGIC1, ERICH1, ESPNL, ESRRB, ESYT2, EVA1C, EXOC2, EXOC3, EXT2, FAM120A, FAM135B, FAM174A, FAM174B, FAM178B, FAM20C, FAM53A, FAM89B, FANCA,
FAR1, FARP1, FASN, FBP2, FBRSL1, FBXL13, FBXO2, FFAR4, FGF14, FGF22, FIP1L1, FLVCR2, FLYWCH1, FOSL1, FOXL1, FRG1, FRMD3, FTCD, FURIN, FUT7, G6PC1, GAA, GABARAPL1, GABBR2, GABRB3,
GABRG3, GADD45G, GAK, GAL3ST1, GALNT14, GALNT17, GALNT2, GALNT9, GALR1, GARIN1A, GARIN1B, GATD3, GCN1, GDPD3, GFI1B, GFRA2, GIN1, GKAP1, GLB1, GLI3, GLI4, GLRX3, GLRX5, GLT6D1, GMEB2,
GNA11, GOLGA3, GOLGA6L2, GPAA1, GPATCH2L, GPBP1, GPC1, GPC6, GPR108, GPR146, GPR35, GPR78, GRAMD4, GREB1, GRHL1, GRIN2A, GRSF1, GSG1L, GTF2F2, GTF2H5, GTF2IRD1, GTF3C4, GTPBP4, GUSB, HBQ1,
HBZ, HDAC4, HECW1, HELT, HELZ2, HES2, HIBCH, HIF1AN, HIPK3, HLA-A, HLA-B, HLA-C, HLA-DQA1, HLA-DQB1, HLA-F, HOMEZ, HPCAL1, HPSE2, HSBP1, HSD17B6, HSF1, HSF2, HSF2BP, HSPA12A, HSPA8,
ICE1, ICOSLG, IDUA, IFT54, IGF1, IGFBP7, IGFN1, IGLL1, IKZF1, IL32, IL37, IL7, ILKAP, INCENP, INPP5A, INPP5E, INSIG1, INSL4, INTS1, INTS4, IP6K1, IQCE, IQCH, IRF4, IRF5,
IRS2, IRX1, IRX2, IRX3, IRX4, IRX5, ITGA1, ITIH5, JAG2, JAKMIP3, JCAD, JPH2, JPH3, KASH5, KAT2A, KBTBD11, KCNAB2, KCNE1, KCNG2, KCNIP4, KCNJ14, KCNJ15, KCNJ16, KCNMB3, KCNN4,
KCNQ2, KCNQ5, KCNS3, KCTD5, KCTD7, KDM2B, KDM5B, KIAA0319L, KIAA1671, KIF26A, KIF26B, KIF7, KIFAP3, KIFC2, KIT, KLC1, KLF5, KLHDC4, KLHL14, KLRG2, KMT2B, KNDC1, KRABD3, KRABD5, KRT35,
KRTAP5-9, KRTCAP3, KSR2, LAMP3, LANCL2, LARP1, LAT, LATS2, LCE1C, LDLRAP1, LGALS9B, LIMK2, LIN9, LIPA, LIPI, LMBR1, LMF1, LMNB2, LMTK1, LOXL1, LPAR6, LRFN5, LRRC24, LRRC27, LRRC41,
LRRC4C, LRRC58, LRRC61, LRRC66, LRRC71, LRRC74A, LRRFIP1, LRRK1, LRRN2, LRWD1, LSS, LTBP3, LUC7L, LYPD5, MACO1, MAD1L1, MAEA, MAF1, MAGI2, MAML2, MAN1B1, MAP3K7CL, MAP4, MAPK3, MAPK8IP3,
MAPRE1, MAPT, MATK, MCF2L, MCM3AP, MCPH1, MDGA1, MED10, MEFV, MEI1, MEIOB, MEOX1, METAP1, METRNL, METTL16, METTL26, METTL4, MFSD6, MGA, MGAT5, MICAL3, MICALL2, MICU2, MIER2, MKI67,
MKKS, MMEL1, MMP15, MMP25, MMP9, MN1, MOB2, MORC2, MORN1, MORN3, MOV10L1, MPP2, MPP3, MPPED2, MPRIP, MRGPRG, MRM1, MROH6, MRPL28, MRPL36, MSANTD2, MSH6, MTCL2, MTERF4, MTG1,
MTX1, MUC2, MUC20, MUC4, MUC5B, MUC8, MYEOV, MYH11, MYO10, MYO1F, MYO9B, MYOM1, MYOM2, MYT1, MYT1L, MZF1, MZT2A, NAA60, NACC2, NAF1, NANOS1, NAP1L1, NAPG, NAPRT, NCAN,
NCAPG2, NDUFS6, NDUFS8, NEFL, NEU4, NEURL1B, NFASC, NFATC1, NFKB1, NFKBIE, NFYC, NGEF, NID1, NIPSNAP2, NKX2-3, NKX2-6, NLRC5, NLRP1, NLRP2, NLRP3, NLRP4, NME4, NMRAL1, NOA1, NOC4L,
NOL4, NOTCH3, NOTCH4, NPAS3, NPRL3, NPY, NRBP1, NT5DC3, NTM, NXN, OASL, OBP2A, ODF2, OPCML, OPRK1, OR10G7, OR2A5, OR2Z1, OR4C12, OR4P4, OR52K1, OR6A2, OR6B3, OR8B12, OR8B2,
ORAI1, ORAI2, OSBP2, OSBPL5, OXLD1, OXSM, PABPC3, PACS1, PADI2, PALM2AKAP2, PAM, PARP1, PARP10, PARP8, PASK, PAX2, PAXX, PBLD, PCBD1, PCGF3, PCIF1, PCNT, PCSK6, PDCD1, PDCD6,
PDE4D, PDE5A, PDXK, PDZD7, PDZK1IP1, PES1, PGAP1, PGAP6, PGPEP1L, PHAF1, PHC2, PHETA2, PHF11, PHLDB3, PHOSPHO1, PIGC, PIGG, PIGQ, PIK3C2B, PIK3IP1, PINX1, PISD, PITPNC1, PIWIL1, PJVK,
PKD1, PKNOX1, PKP2, PKP3, PLA2G4D, PLB1, PLCB3, PLCH2, PLEC, PLEKHA2, PLEKHA5, PLEKHG4B, PLGLB1, PLPP7, PLXNA1, PMEPA1, PNPLA5, PODXL, POFUT3, POLR2J, POLR2J3, POLRMT, POSTN, PPARGC1B, PPIA,
PPIP5K2, PPM1A, PPM1E, PPM1G, PPP1R12B, PPP1R12C, PPP1R13B, PPP1R16A, PPP1R26, PPP1R36, PPP2R1B, PPP2R2D, PPP6R2, PRDM11, PRDM14, PRDM15, PRDM16, PRDM4, PRDM5, PRDM9, PRKAG2, PRKCSH, PRKN, PRMT2, PROZ,
PRR11, PRR23E, PRSS3, PSMB5, PSMC4, PSMD3, PSORS1C1, PSPH, PTDSS2, PTGR2, PTN, PTPRK, PTPRN2, PTPRU, PTTG1, PUF60, PWP1, PXDN, PXDNL, PYROXD1, QRICH2, QSER1, QTGAL, RAB11FIP2, RABAC1,
RAC1, RAD51C, RAD52, RADIL, RAI1, RALGDS, RAMP3, RANGAP1, RAPGEF2, RARRES2, RASA3, RASGEF1B, RASGEF1C, RBFOX3, RBM44, RBM6, RCBTB1, RDH13, RESF1, RFK, RGMA, RGPD8, RGS12, RGS18, RGS3,
RGS7, RHOT1, RHPN1, RIMBP2, RIMKLB, RIN1, RIN3, RIPK1, RMND1, RNASE4, RNASET2, RNF126, RNF144A, RNF213, ROBO3, ROPN1L, RPAP3, RPH3AL, RPL14, RPL22, RPL3, RPS19, RPS20, RPS6KA2, RPSA2,
RPTOR, RREB1, RRM2, RSPH4A, RSRC1, RTN4, RUNX1, RXRA, SACK1F, SALL3, SALL4, SCARB1, SCFD2, SCGB2B2, SCRIB, SDK2, SEC14L1, SEC16A, SEC31B, SECTM1, SENP7, SERPINB6, SETD2, SFI1, SFMBT2,
SFPQ, SH2D3A, SH2D4A, SH3BP2, SH3BP4, SH3TC1, SH3YL1, SHANK2, SIGIRR, SIK1, SINHCAF, SIPA1L3, SKI, SKIC8, SLC12A2, SLC12A7, SLC16A3, SLC16A8, SLC18B1, SLC24A2, SLC25A1, SLC25A24, SLC25A48, SLC26A1, SLC26A2,
SLC26A5, SLC27A5, SLC2A9, SLC30A5, SLC34A1, SLC35F5, SLC37A1, SLC39A3, SLC41A3, SLC45A4, SLC49A3, SLC6A12, SLC6A19, SLC71A2, SLC7A5, SLC9A3, SLC9D1, SMAD3, SMAD6, SMDT1, SMOC2, SMYD3, SNAPC4, SND1, SNED1,
SNTG2, SNX29, SNX8, SON, SORCS2, SOX1, SP140L, SPATA22, SPATA2L, SPATA33, SPATC1L, SPECC1, SPEF2, SPG7, SPIRE2, SPMAP2, SPNS2, SPNS3, SPON2, SPRN, SPRR2B, SPTB, SREBF1, SRRM3, SSTR1,
SSU72, ST20-MTHFS, ST6GALNAC2, STARD3NL, STK17A, STK17B, STK32B, STK32C, STX2, STXBP4, SUB1, SULT4A1, SUMF1, SUN1, SV2C, SVBP, SYK, SYMPK, SYNE2, SYNGR1, SYT3, SYT8, TAAR5, TACC2, TACC3,
TACSTD2, TADA3, TAF1D, TAF4, TAF9, TAFA5, TANGO2, TANGO6, TAPT1, TARS3, TBC1D14, TBC1D16, TBC1D22A, TBC1D26, TBC1D5, TBCD, TBKBP1, TBX10, TBX20, TBX21, TBX3, TBX6, TCEA2, TCF7L2, TECPR1,
TEF, TENM3, TENT4A, TENT5A, TET2, TEX35, TFEB, TFEC, TFF3, TFIP11, TFRC, THAP4, THBS2, THBS3, THOP1, THRB, TIMP2, TLR3, TM2D3, TMC5, TMCO4, TMEM17, TMEM177, TMEM18, TMEM250,
TMEM255B, TMEM40, TMEM63C, TMEM80, TMPRSS6, TMPRSS9, TNF, TNFRSF17, TNPO3, TNS4, TOLLIP, TOR3A, TPCN1, TPCN2, TPO, TPRG1L, TPST2, TRABD, TRAF2, TRAPPC10, TRAPPC12, TRIM21, TRIM37, TRIM54, TRIO,
TRIOBP, TRMT10C, TRMT9B, TSC2, TSHZ3, TSNARE1, TSPAN10, TSPAN33, TSPAN9, TTC34, TTC7B, TTI2, TUBB2A, TULP1, TUSC3, UACA, UBA7, UBAC1, UBE2F, UBE2I, UBE3C, UBTFL1, UGCG, UNC93A, UNC93B1,
UNKL, UPF1, UROC1, USP10, USP37, UST, UTS2R, UVSSA, VAMP5, VAPB, VCAM1, VENTX, VIPR2, VKORC1L1, VNN1, VPS53, VRTN, VSTM1, VWF, WDR1, WDR24, WDR27, WDR97, WFDC2, WFIKKN1,
WNT9A, WRAP73, WSCD1, WWOX, WWP2, XRCC3, XRCC5, XXYLT1, YBEY, YJU2B, YPEL3, ZBED5, ZBTB10, ZBTB16, ZBTB35, ZBTB38, ZBTB46, ZBTB9, ZC2HC1A, ZC3H3, ZC3HAV1, ZDHHC20, ZDHHC8, ZFAND2A, ZFHX3,
ZFP1, ZFP2, ZFP28, ZFP30, ZFP41, ZFP57, ZFP82, ZFP90, ZFYVE27, ZFYVE28, ZKSCAN4, ZKSCAN7, ZMIZ2, ZMYM5, ZMYND12, ZNF100, ZNF107, ZNF112, ZNF132, ZNF140, ZNF148, ZNF155, ZNF16, ZNF165, ZNF169,
ZNF175, ZNF180, ZNF197, ZNF205, ZNF208, ZNF211, ZNF212, ZNF215, ZNF229, ZNF234, ZNF257, ZNF266, ZNF267, ZNF274, ZNF276, ZNF28, ZNF282, ZNF285, ZNF286A, ZNF316, ZNF320, ZNF322, ZNF324, ZNF329, ZNF331,
ZNF333, ZNF33B, ZNF34, ZNF347, ZNF354C, ZNF37A, ZNF383, ZNF391, ZNF398, ZNF407, ZNF415, ZNF418, ZNF419, ZNF425, ZNF426, ZNF429, ZNF431, ZNF438, ZNF44, ZNF440, ZNF441, ZNF443, ZNF45, ZNF454, ZNF460,
ZNF468, ZNF469, ZNF471, ZNF480, ZNF483, ZNF485, ZNF487, ZNF488, ZNF490, ZNF493, ZNF496, ZNF502, ZNF510, ZNF516, ZNF518A, ZNF519, ZNF521, ZNF534, ZNF536, ZNF543, ZNF544, ZNF547, ZNF550, ZNF551, ZNF554,
ZNF558, ZNF561, ZNF565, ZNF566, ZNF569, ZNF570, ZNF573, ZNF577, ZNF584, ZNF585B, ZNF586, ZNF587, ZNF587B, ZNF589, ZNF595, ZNF596, ZNF600, ZNF605, ZNF606, ZNF611, ZNF615, ZNF616, ZNF621, ZNF623, ZNF648,
ZNF652, ZNF66, ZNF665, ZNF667, ZNF682, ZNF684, ZNF69, ZNF696, ZNF701, ZNF707, ZNF708, ZNF718, ZNF726, ZNF728, ZNF729, ZNF730, ZNF736, ZNF738, ZNF749, ZNF75A, ZNF761, ZNF763, ZNF764, ZNF772, ZNF774,
ZNF778, ZNF780A, ZNF783, ZNF790, ZNF793, ZNF799, ZNF8, ZNF808, ZNF813, ZNF814, ZNF83, ZNF846, ZNF862, ZNF875, ZNF888, ZNF91, ZNF92, ZNF98, ZNG1A, ZP3, ZSCAN20, ZSCAN23, ZSCAN9
